Term: 3-methylglutaconic aciduria type 3
Species: Homo sapiens
Database: DISEASES (Jensen lab), knowledge channel; confidence from 1 to 5
Description: A 3-methylglutaconic aciduria that has material basis in mutation in homozygous mutation in the OPA3 gene on chromosome 19q13.32.
Identifier: DOID:0110004
Synonyms: 3-methylglutaconic aciduria, type III; autosomal recessive optic atrophy plus syndrome; autosomal recessive optic atrophy type 3; Costeff optic atrophy syndrome; Costeff syndrome; infantile optic atrophy with chorea and spastic paraplegia
Parent terms: is a autosomal recessive disease; is a 3-methylglutaconic aciduria; is a choreatic disease; is a hereditary spastic paraplegia; is a optic atrophy

Genes annotated directly (1):
- OPA3 (outer mitochondrial membrane lipid metabolism regulator OPA3): confidence 5, MedlinePlus
